Organism: Homo sapiens
Source: miEAA, NPInter mature

microRNAs (2):
- hsa-miR-378a-5p
- hsa-miR-744-3p

microRNA set: BRAF
